# nephrotic syndrome type 7

Organism: Homo sapiens
Source: Rat Genome Database disease ontology annotations
Evidence codes: IAGP association of genotype and phenotype

A familial nephrotic syndrome characterized by onset in the first decade of life of progressive renal disease with proteinuria and membranoproliferative glomerulonephritis that has material basis in homozygous or compound heterozygous mutation in the DGKE gene on chromosome 17q22.

Genes annotated directly (1):
- DGKE (diacylglycerol kinase epsilon): IAGP from ClinVar; IAGP from OMIM; IAGP from ClinVar PMID:19329342; 5 more

Identifier: DOID:0080388
Synonyms: Ig-mediated membranoproliferative glomerulonephritis; Ig-mediated MPGN; immunoglobulin-mediated membranoproliferative glomerulonephritis; immunoglobulin-mediated MPGN; nephrotic syndrome type 7, with membranoproliferative glomerulonephritis; NPHS7
Parent terms: is a autosomal recessive disease; is a familial nephrotic syndrome; is a membranoproliferative glomerulonephritis
